Organism: Homo sapiens
Source: miEAA, NPInter precursor

microRNAs (4):
hsa-mir-150, hsa-mir-29c, hsa-mir-6807, hsa-mir-320a

microRNA set: ASPDH
